Cowpox virus CPXV074 protein (gene: CPXV074 CDS)
Homo sapiens, Enrichr library Virus-Host PPI P-HIPSTer 2020

Set type: human proteins that interact, or are predicted to interact, with a virus or viral protein
Resource: http://phipster.org/

Genes (9):
- PTK2 (protein tyrosine kinase 2)
- PTK2B (protein tyrosine kinase 2 beta)
- SFN (stratifin)
- YWHAB (tyrosine 3-monooxygenase/tryptophan 5-monooxygenase activation protein beta)
- YWHAE (tyrosine 3-monooxygenase/tryptophan 5-monooxygenase activation protein epsilon)
- YWHAG (tyrosine 3-monooxygenase/tryptophan 5-monooxygenase activation protein gamma)
- YWHAH (tyrosine 3-monooxygenase/tryptophan 5-monooxygenase activation protein eta)
- YWHAQ (tyrosine 3-monooxygenase/tryptophan 5-monooxygenase activation protein theta)
- YWHAZ (tyrosine 3-monooxygenase/tryptophan 5-monooxygenase activation protein zeta)
